# Citric acid cycle (TCA cycle)

Organism: Homo sapiens
Source: miEAA, miRPathDB Reactome mature

microRNAs (1):
hsa-miR-92b-5p
